# Pulmonary Atresia with Intact Ventricular Septum

Organism: Homo sapiens
Source: Rat Genome Database disease ontology annotations
Evidence codes: IAGP association of genotype and phenotype

Genes annotated directly (1):
- TPM1 (tropomyosin 1): IAGP from ClinVar PMID:28359939

Identifier: DOID:9003604
Parent terms: is a congenital heart disease; is a Pulmonary Atresia
